Organism: Homo sapiens
Source: Rat Genome Database disease ontology annotations
Evidence codes: IAGP association of genotype and phenotype; ISS sequence or structural similarity

Genes annotated directly (1):
- CRX (cone-rod homeobox): IAGP from ClinVar; IAGP from OMIM; IAGP from ClinVar PMID:10874321; 16 more

Disease: Leber congenital amaurosis 7
A Leber congenital amaurosis that has material basis in mutation in the CRX gene on chromosome 19q13.
Identifier: DOID:0110333
Synonyms: LCA7
Parent terms: is a monogenic disease; is a Leber congenital amaurosis
